GO term: peptidyl-glutamine methylation
Species: Escherichia coli K-12
Database: Gene Ontology annotations
Description: The addition of a methyl group to a glutamine residue in a protein.
Identifier: GO:0018364
Parent terms: is a protein methylation
Aspect: biological process
Evidence codes: IMP mutant phenotype

Genes annotated directly (2):
- prmB (ribosomal protein L3 N(5)-glutamine methyltransferase): involved in, IMP PMID:11847124; IMP PMID:331083
- prmC (protein-(glutamine-N(5)) methyltransferase): acts upstream of or within, IMP PMID:11805295
